Disease: fetal encasement syndrome
Species: Xenopus laevis
Database: Alliance of Genome Resources disease annotations
Description: A syndrome that has material basis in homozygous mutation in the CHUK gene on chromosome 10q24 and is characterized by multiple fetal malformations including defective face and seemingly absent limbs, which are bound to the trunk and encased under the skin.
Identifier: DOID:0060647
Synonyms: cocoon syndrome
Parent terms: is a autosomal recessive disease; is a syndrome; is a Skin Abnormalities; is a Fetal Diseases; is a Congenital Limb Deformities; is a Craniofacial Abnormalities
Evidence codes: IEA electronic annotation

Associated genes (1):
- chuk.S (component of inhibitor of nuclear factor kappa B kinase complex S homeolog): implicated via orthology, IEA based on CHUK (Hsa)
